Organism: Mus musculus
Source: Enrichr
Each entry lists genes associated with a phenotype.

## Adenohypophysis Hypoplasia MP:0008365
Genes: Egr1, Prop1, Pou1f1, Lhx3, Cdk4, Npc1, Pitx2, Slc6a3

## Adrenal Cortical Hyperplasia MP:0008299
Genes: Ntrk2, Mc2r, Ret, Lhx3, Star, Drd2, Scg5

## Adrenal Gland Hypoplasia MP:0000640
Genes: Acd, Crhr1, Mc2r, Polb, Tbx19, Pbx1

## Aganglionic Megacolon MP:0002926
Genes: Ret, Ednrb, Edn3, Ihh, Aebp2, Sox10

## Agonadal MP:0005644
Genes: Emx2, Nr5a1, Wt1, Cbx2, Lhx1, Osr1, Lhx9

## Alcohol Aversion MP:0002570
Genes: Ccr2, CCL13, Npy2r, Cacna1b, Drd2, Mpdz, CCL18

## Alkalosis MP:0003028
Genes: Slc12a1, Scnn1b, Stk39, Wnk4, Bsnd, Clcnka, Hif1an

## Alpha-Synuclein Inclusion Body MP:0008493
Genes: Gigyf2, Khdrbs2, Atp13a2, Gba1, Vps35, Slc18a2

## Anosmia MP:0004512
Genes: Bbs2, Mkks, Scn9a, Cnga2, Adcy3, Ubr3

## Anuria MP:0003624
Genes: Magi2, Nmnat2, Podxl, Ilk, Aga, Mafb, Myh11

## Aorta Coarctation MP:0003387
Genes: Adamts3, Brd2, Chd7, Atp2a2, Baz1b, Matr3, Atp11a, Psph

## Aorta Hypoplasia MP:0010541
Genes: Hectd1, Invs, Hoxa3, Foxj1, Dnm2, Pcdha10

## Aortic Aneurysm MP:0006278
Genes: Pkd1, Tgfb2, Lox, Mrtfb, Timp1, Tnf, Atp7a, Fbn1

## Aortic Dissection MP:0004044
Genes: Col1a1, Pkd1, Col3a1, Npr1, Plod1, Tgfbr1, Fbn1, Tgfbr2

## Arrest Of Tooth Development MP:0000118
Genes: Lef1, Hhat, Pax9, Barx1, Pitx2, Fgfr2, Runx2

## Arteritis MP:0010138
Genes: Mtap, Ifngr1, Pip, Tusc2, Tk1, Lpo, Ssbp2, Chd2

## Artery Stenosis MP:0006135
Genes: Il1rn, Brd2, Efemp2, Abcc9, Eln, Gper1, Rras, Dll1

## Asymmetric Rib Joints MP:0000155
Genes: Gdf11, Efnb1, Hoxa4, Psip1, Dlk1, Hoxb8, Hoxa6

## Atherosclerotic Lesions MP:0005338
Genes: Shc1, Apoe, Mpo, Lpo, Nos2, Rora, Ldlr, Tlr4

## Atrioventricular Cushion Hypoplasia MP:0030992
Genes: Shc1, Chd7, Ece1, Creld1, Wnt4, Epha3

## Behavioral Arrest MP:0008035
Genes: Lrfn4, Chrna4, Cacna2d2, Slc2a1, Hcrt, Slc9a1

## Bilateral Cleft Palate MP:0021210
Genes: Phc1, Zeb1, Jag2, Osr2, Esrp1, Sox9

## Bilateral Cleft Upper Lip MP:0031448
Genes: Zeb1, Pgap2, Wdr19, Dzip1l, Esrp1, Tbx10, Gli3

## Bilateral Cryptorchism MP:0031287
Genes: Mettl13, Hoxa10, Nhlh2, Dnajc5, Arid5b, Insl3, Rxfp2

## Bile Duct Hyperplasia MP:0004839
Genes: Pkhd1, Tnip1, Map3k14, B9d1, Bicc1, Chd2, Sav1

## Bile Duct Inflammation MP:0003254
Genes: Abcb4, Pkd1, Pkhd1, Arl3, Ahr, Map3k14

## Bile Duct Proliferation MP:0003255
Genes: Abcb4, Pkhd1, Acox2, Dzip1l, Map3k14, Pkd2

## Blind Ureter MP:0011797
Genes: Ret, Foxc1, Fmn1, Lifr, Spry1, Chtop, Dact1

## Blood Vessel Inflammation MP:0001863
Genes: Zfp36, Fas, Adm, Apoe, Lpo, Klf15

## Bowed Fibula MP:0004372
Genes: Phospho1, Zbtb16, Fstl1, Il6st, Ccn2, Fgfr3, Gli3

## Bowed Humerus MP:0004373
Genes: Phospho1, Smpd3, Hspg2, Cpap, Il6st, Fgfr3

## Brachypodia MP:0002772
Genes: Acan, Sfrp2, Slc10a7, Nsdhl, Chsy1, Hmga2, Gdf5, Lrp4

## Brain Ischemia MP:0006080
Genes: Gpx1, Tlr2, Cfh, Cav1, Flvcr2, Cd47, Tlr4

## Brain Lesion MP:0021002
Genes: Notch3, Vac14, Spta1, Col4a1, Stmn1, Sptb

## Broad Face MP:0030069
Genes: Col1a1, Src, Idua, Apaf1, Psip1, Ankrd11

## Broad Limb Buds MP:0004574
Genes: Ift88, Smo, Tmem107, Intu, Fgfr1, Rpgrip1l, Bmp7

## Broad Nasal Bone MP:0004472
Genes: Rai1, Psip1, B3glct, Ror2, Frem1, Lztr1

## Bronchiolitis MP:0031054
Genes: Ccr2, Ccr1, Myd88, Copa, Stat1, Trex1, Ccr5

## Bruising MP:0009275
Genes: Proc, Col4a1, Lum, Pros1, Rasa3, Scg5

## Calcified Aorta MP:0010522
Genes: Kl, Lmna, Mgp, Galnt3, Enpp1, Ank, Fbn1


Collection: MGI Mammalian Phenotype Level 4 2024
